Organism: Rattus norvegicus
Source: Rat Genome Database disease ontology annotations
Evidence codes: ISO sequence orthology

Genes annotated directly (9):
- Rps26 (ribosomal protein S26): ISO from ClinVar PMID:20116044
- Gata1 (GATA binding protein 1): ISO from ClinVar PMID:11809723
- Umps (uridine monophosphate synthetase): ISO from CTD PMID:38827
- Rpl11 (ribosomal protein L11): ISO from ClinVar PMID:19061985
- Rps17 (ribosomal protein S17): ISO from ClinVar PMID:25741868
- Rps24 (ribosomal protein S24): ISO from ClinVar PMID:19689926
- Rpl19 (ribosomal protein L19): ISO from ClinVar PMID:28492532
- Cad (carbamoyl-phosphate synthetase 2, aspartate transcarbamylase, and dihydroorotase): ISO from CTD PMID:38827
- Rps19 (ribosomal protein S19): ISO from ClinVar PMID:10590074

Further genes annotated to more specific terms (79):
Aopep, Brca1, Brca2, Brip1, Cyp2a1, Dclre1b, Dipk1a, Dyrk1b, Epo, Ercc4, Faap100, Fanca, Fancb, Fancc, Fancd2, Fancd2os, Fance, Fancf, Fancg, Fanci, Fancl, Fancm, Flt3lg, Flvcr1, Gh1,
Gstm1, Gstt1, Hamp, Heatr3, Hira, Ifng, Ikzf1, Il10, Klf1, Mad2l2, Mia, Mx1, Palb2, Pcnt, Pex5, Phldb1, Plekhg2, Polg, Prf1, Rabac1, Rad51, Rad51c, Rfwd3, Rpl15, Rpl18,
Rpl26, Rpl27, Rpl31, Rpl35, Rpl35a, Rpl4, Rpl5, Rpl9, Rps10, Rps15a, Rps20, Rps27, Rps28, Rps29, Rps7, Rpsa, RT1-Bb, RT1-Db1, Slx4, Spata2L, Tnf, Tsr2, Ube2t, Usp1, Vrk2,
Xrcc2, Zfp276, Zfp469, Znf780b

Disease: congenital hypoplastic anemia
An aplastic anemia that is characterized by insufficient production of red blood cells, usually seen in the first year of life.
Identifier: DOID:1342
Synonyms: congenital aplastic anaemia; congenital aplastic anemia; congenital hypoplastic anaemia; congenital hypoplastic anemias
Parent terms: is a physical disorder; is a aplastic anemia
Child terms with annotated genes: pure red-cell aplasia (44); Fanconi anemia (42)
